microRNA set: SPTBN5
Species: Homo sapiens
Database: miEAA, miRTarBase mature

microRNAs (10):
- hsa-miR-5196-5p
- hsa-miR-4681
- hsa-miR-4533
- hsa-miR-7843-3p
- hsa-miR-1233-3p
- hsa-miR-127-5p
- hsa-miR-335-5p
- hsa-let-7f-5p
- hsa-miR-4747-5p
- hsa-miR-4691-3p
